Organism: Rattus norvegicus
Source: Gene Ontology annotations
Aspect: cellular component
Evidence codes: IBA biological aspect of ancestor; IDA direct assay; IMP mutant phenotype; ISO sequence orthology

Genes annotated directly (6):
- Irs1: part of, IMP PMID:15069075
- Insr: part of, IBA; ISO
- Ins2: part of, ISO
- Sorbs1 (sorbin and SH3 domain containing 1): part of, IDA PMID:14525909
- Insrr: part of, IBA
- Igf1r: part of, IBA; ISO

GO term: insulin receptor complex
A disulfide-bonded, heterotetrameric receptor complex. The alpha chains are entirely extracellular, while each beta chain has one transmembrane domain. The ligand binds to the alpha subunit extracellular domain and the kinase is associated with the beta subunit intracellular domain.
Identifier: GO:0005899
Parent terms: is a plasma membrane signaling receptor complex; is a protein kinase complex
